wybutosine biosynthetic process (GO:0031591)
Mus musculus, miEAA, GO Annotations indirect mature

microRNAs (25):
mmu-miR-185-5p mmu-miR-544-5p mmu-miR-5098 mmu-miR-362-3p mmu-miR-466d-5p mmu-miR-3097-3p mmu-miR-882 mmu-miR-466i-5p mmu-miR-3473a mmu-miR-741-3p mmu-miR-717 mmu-miR-466k mmu-miR-3071-5p mmu-miR-574-5p mmu-miR-3079-3p mmu-miR-466i-3p mmu-miR-466l-5p mmu-miR-509-5p mmu-miR-3073a-5p mmu-miR-3102-3p mmu-miR-669h-5p mmu-miR-674-5p mmu-miR-323-3p mmu-miR-329-3p mmu-miR-3473d
